# positive regulation of meiosis I

Organism: Aspergillus nidulans FGSC A4
Source: Gene Ontology annotations
Aspect: biological process
Evidence codes: IEA electronic annotation

Any process that increases the rate, frequency, or extent of meiosis I, a cell cycle process comprising the steps by which a cell progresses through the first phase of meiosis, in which cells divide and homologous chromosomes are paired and segregated from each other, producing two daughter cells.

Genes annotated directly (1):
- ANIA_03450 (serine/threonine protein kinase CDC7): involved in, IEA

Identifier: GO:0060903
Parent terms: is a positive regulation of meiotic nuclear division; is a regulation of meiosis I
Regulates: positively regulates meiosis I
